LINC00644
Homo sapiens, Enrichr library lncHUB lncRNA Co-Expression

Set type: genes whose expression correlates most with the named gene across public RNA-seq samples
Resource: https://amp.pharm.mssm.edu/lnchub/

Genes (100):
- PNMA2 (PNMA family member 2)
- CLIP3 (CAP-Gly domain containing linker protein 3)
- ALDOC (aldolase, fructose-bisphosphate C)
- PAX6 (paired box 6)
- FMN2 (formin 2)
- KCNK16 (potassium two pore domain channel subfamily K member 16)
- ENHO (energy homeostasis associated)
- CDH10 (cadherin 10)
- ELAVL3 (ELAV like RNA binding protein 3)
- LASP1NB (LASP1 neighbor)
- SEPTIN3 (septin 3)
- NOVA2 (NOVA alternative splicing regulator 2)
- GPM6B (glycoprotein M6B)
- FEZ1 (fasciculation and elongation protein zeta 1)
- SYT11 (synaptotagmin 11)
- PCYT1B (phosphate cytidylyltransferase 1B, choline)
- SCN1A (sodium voltage-gated channel alpha subunit 1)
- LRRTM3 (leucine rich repeat transmembrane neuronal 3)
- PURG (purine rich element binding protein G)
- SLC22A17 (solute carrier family 22 member 17)
- MAP1A (microtubule associated protein 1A)
- ZCCHC18 (zinc finger CCHC-type containing 18)
- NRXN1 (neurexin 1)
- AMER2 (APC membrane recruitment protein 2)
- TSPAN7 (tetraspanin 7)
- GAD2 (glutamate decarboxylase 2)
- BSN (bassoon presynaptic cytomatrix protein)
- FXYD6 (FXYD domain containing ion transport regulator 6)
- CTNND2 (catenin delta 2)
- THRA (thyroid hormone receptor alpha)
- REEP2 (receptor accessory protein 2)
- NCAM1 (neural cell adhesion molecule 1)
- STMN4 (stathmin 4)
- MIR9-1HG (MIR9-1 host gene)
- NRXN2 (neurexin 2)
- DNAJC18 (DnaJ heat shock protein family (Hsp40) member C18)
- CNRIP1 (cannabinoid receptor interacting protein 1)
- LHFPL4 (LHFPL tetraspan subfamily member 4)
- ATP6V1G2 (ATPase H+ transporting V1 subunit G2)
- RTN1 (reticulon 1)
- SLCO1C1 (solute carrier organic anion transporter family member 1C1)
- NIM1K (NIM1 serine/threonine protein kinase)
- GRIA3 (glutamate ionotropic receptor AMPA type subunit 3)
- SNAP91 (synaptosome associated protein 91)
- CRMP1 (collapsin response mediator protein 1)
- JPH3 (junctophilin 3)
- SCAMP5 (secretory carrier membrane protein 5)
- MAP2 (microtubule associated protein 2)
- RTN3 (reticulon 3)
- SH3GL2 (SH3 domain containing GRB2 like 2, endophilin A1)
- KCNC1 (potassium voltage-gated channel subfamily C member 1)
- SERP2 (stress associated endoplasmic reticulum protein family member 2)
- B3GAT1 (beta-1,3-glucuronyltransferase 1)
- TTC9B (tetratricopeptide repeat domain 9B)
- RND2 (Rho family GTPase 2)
- APBA2 (amyloid beta precursor protein binding family A member 2)
- GNAZ (G protein subunit alpha z)
- VXN (vexin)
- GPM6A (glycoprotein M6A)
- STX1B (syntaxin 1B)
- HEPN1 (hepatocellular carcinoma, down-regulated 1)
- PIANP (PILR alpha associated neural protein)
- GNAO1 (G protein subunit alpha o1)
- GDAP1L1 (ganglioside induced differentiation associated protein 1 like 1)
- KLHL32 (kelch like family member 32)
- PNMA8C (PNMA family member 8C)
- PDZD4 (PDZ domain containing 4)
- TMEM151B (transmembrane protein 151B)
- PPP2R2B (protein phosphatase 2 regulatory subunit Bbeta)
- RAB41 (RAB41, member RAS oncogene family)
- TCEAL2 (transcription elongation factor A like 2)
- SCD5 (stearoyl-CoA desaturase 5)
- SFXN5 (sideroflexin 5)
- TMOD2 (tropomodulin 2)
- CPE (carboxypeptidase E)
- ABCC8 (ATP binding cassette subfamily C member 8)
- GDI1 (GDP dissociation inhibitor 1)
- CELF5 (CUGBP Elav-like family member 5)
- CSPG5 (chondroitin sulfate proteoglycan 5)
- ADGRB3 (adhesion G protein-coupled receptor B3)
- RAB6B (RAB6B, member RAS oncogene family)
- KIF3A (kinesin family member 3A)
- DLG4 (discs large MAGUK scaffold protein 4)
- SHISA7 (shisa family member 7)
- ACTL6B (actin like 6B)
- SLC1A2 (solute carrier family 1 member 2)
- PEA15 (proliferation and apoptosis adaptor protein 15)
- GPR162 (G protein-coupled receptor 162)
- SVOP (SV2 related protein)
- DIPK1C (divergent protein kinase domain 1C)
- APBB1 (amyloid beta precursor protein binding family B member 1)
- TMEM59L (transmembrane protein 59 like)
- CYP46A1 (cytochrome P450 family 46 subfamily A member 1)
- NAP1L3 (nucleosome assembly protein 1 like 3)
- SNN (stannin)
- KCNJ10 (potassium inwardly rectifying channel subfamily J member 10)
- TCEAL5 (transcription elongation factor A like 5)
- KCNJ9 (potassium inwardly rectifying channel subfamily J member 9)
- PLEKHB1 (pleckstrin homology domain containing B1)
- SYT16 (synaptotagmin 16)
